# altered insulin secretion pathway

Organism: Homo sapiens
Source: Rat Genome Database Pathway Ontology annotations
Evidence codes: IMP mutant phenotype; TAS traceable author statement

An insulin secretion pathway that deviates from what its normal course should be. Altered insulin secretion has been associated with type 2 diabetes mellitus. Multiple defects are thought to underle malfunctions of insulin secretion; the exact molecular mechanisms are only partially understood.

Genes annotated directly (2):
- ABCC8 (ATP binding cassette subfamily C member 8): IMP PMID:17259403
- KCNJ11 (potassium inwardly rectifying channel subfamily J member 11): IMP PMID:17259403; TAS PMID:15565284

Identifier: PW:0000677
Parent terms: is a altered glucose homeostasis pathway; is a insulin secretion pathway
